Gene list: MP_INCREASED_LIVER_IRON_LEVEL
Species: Mus musculus
Database: MSigDB 2026.2.Mm, Mammalian Phenotype Ontology
Description: increase in the amount of iron present in the liver tissue
Exact source: MP:0008807

Members (28):
- Ndfip2 (Nedd4 family interacting protein 2)
- Glmp (glycosylated lysosomal membrane protein)
- Klf1 (Kruppel-like transcription factor 1 (erythroid))
- Nfe2l2 (nuclear factor, erythroid derived 2, like 2)
- Tet1 (tet methylcytosine dioxygenase 1)
- Ank1 (ankyrin 1, erythroid)
- Slc40a1 (solute carrier family 40 (iron-regulated transporter), member 1)
- Trib1 (tribbles pseudokinase 1)
- Ltf (lactotransferrin)
- Hfe (homeostatic iron regulator)
- Hamp (hepcidin antimicrobial peptide)
- Hyal2 (hyaluronoglucosaminidase 2)
- Bcs1l (BCS1 homolog, ubiquinol-cytochrome c reductase complex chaperone)
- Fdxr (ferredoxin reductase)
- Cp (ceruloplasmin)
- Hjv (hemojuvelin BMP co-receptor)
- Prkag1 (protein kinase, AMP-activated, gamma 1 non-catalytic subunit)
- Slc11a2 (solute carrier family 11 (proton-coupled divalent metal ion transporters), member 2)
- Hk1 (hexokinase 1)
- Spta1 (spectrin alpha, erythrocytic 1)
- Epb41 (erythrocyte membrane protein band 4.1)
- Tfr2 (transferrin receptor 2)
- Add2 (adducin 2)
- Steap3 (STEAP family member 3)
- Cckbr (cholecystokinin B receptor)
- Gt(ROSA)26Sor (gene trap ROSA 26, Philippe Soriano)
- Ireb2 (iron responsive element binding protein 2)
- Slc48a1 (solute carrier family 48 (heme transporter), member 1)
